fibromyalgia
Homo sapiens, DISEASES (Jensen lab), knowledge channel; confidence from 1 to 5

A syndrome that is is characterized by chronic widespread musculoskeletal pain, fatigue, sleep disturbances, cognitive dysfunction and depression.

Identifier: DOID:631
Synonyms: Diffuse Myofascial Pain Syndrome; fibromyalgia-fibromyositis syndrome; Fibromyalgias; Fibrositis; Muscular Rheumatism; Primary Fibromyalgia
Parent terms: is a muscular disease; is a rheumatic disease; is a syndrome; is a myositis
Child terms with annotated genes: panniculitis (1)

Genes annotated directly: confidence 5, MedlinePlus (5):
ADRB2, COMT, SLC6A4, HTR2A, TAAR1

Further genes annotated to more specific terms (1):
OTULIN
